Disease: Preaxial Polydactyly
Species: Homo sapiens
Database: Rat Genome Database disease ontology annotations
Description: Preaxial polydactyly, i.e., polydactyly on the radial side of the hand, is a heterogeneous category. Four types are: (1) thumb polydactyly, (2) polydactyly of triphalangeal thumb, (3) polydactyly of index finger, and (4) polysyndactyly. (OMIM)
Identifier: DOID:9005329
Parent terms: is a polydactyly
Child terms with annotated genes: preaxial polydactyly type IV (2); preaxial polydactyly II (2); preaxial polydactyly I (1); Guttmacher syndrome (2)
Evidence codes: IAGP association of genotype and phenotype

Genes annotated directly (7):
- EFNB1 (ephrin B1): IAGP from ClinVar PMID:25741868
- EP300 (EP300 lysine acetyltransferase): IAGP from ClinVar PMID:25741868
- FBN2 (fibrillin 2): IAGP from ClinVar
- HDAC2 (histone deacetylase 2): IAGP from ClinVar PMID:11302704
- KIF1A (kinesin family member 1A): IAGP from ClinVar PMID:25741868
- OGT (O-linked N-acetylglucosamine (GlcNAc) transferase): IAGP from ClinVar PMID:25741868
- RAD51 (RAD51 recombinase): IAGP from ClinVar PMID:25741868

Further genes annotated to more specific terms (7):
- GLI1 (GLI family zinc finger 1)
- ZIC3 (Zic family zinc finger 3)
- HOXA13 (homeobox A13)
- GLI3 (GLI family zinc finger 3)
- LOC107126288
- LMBR1 (limb development membrane protein 1)
- SHH (sonic hedgehog signaling molecule)
